Organism: Homo sapiens
Source: Probes & Drugs

Targets (8):
- ALDH1A1 (aldehyde dehydrogenase 1 family member A1): biochemical pActivity 4.65
- HPGD (15-hydroxyprostaglandin dehydrogenase): biochemical pActivity 4.7
- HSD17B10 (hydroxysteroid 17-beta dehydrogenase 10): biochemical pActivity 4.7
- LMNA (lamin A/C): biochemical pActivity 5.2
- MAPK1 (mitogen-activated protein kinase 1): biochemical pActivity 4.4
- NPC1 (NPC intracellular cholesterol transporter 1): biochemical pActivity 5.25
- RAB9A (RAB9A, member RAS oncogene family): biochemical pActivity 5.4
- TSHR (thyroid stimulating hormone receptor): biochemical pActivity 5.2

Compound: WAY-358830
